Organism: Homo sapiens
Source: Harmonizome dataset GO Biological Process Annotations 2015
Set type: biological process

Genes (10):
DHFR, FOLR1, FPGS, MTHFD1, MTHFR, MTRR, SHMT1, SLC19A1, SLC25A32, SLC46A1

Set: folic acid metabolic process
The chemical reactions and pathways involving folic acid, pteroylglutamic acid. Folic acid is widely distributed as a member of the vitamin B complex and is essential for the synthesis of purine and pyrimidines. (Gene Ontology, GO_0046655)
Link: http://amigo.geneontology.org/amigo/term/GO:0046655
